Organism: Homo sapiens
Source: Human Phenotype Ontology gene annotations

Genes with this phenotype in their diseases (1):
- PAX1 (paired box 1): otofaciocervical syndrome 2 (OMIM:615560, 1/4)

Phenotype: Periorbital dermoid cyst
A cyst that is localized in the region of the orbit and exhibits an epithelial lining with a keratin-filled lumen. Hair follicles are one of the adnexal structures that are commonly found in walls of dermoid cysts.
Identifier: HP:0030668
Parent terms: is a Orbital cyst
